microRNA set: CAUAGAA
Species: Rattus norvegicus
Database: miEAA, miRBase Seed family mature

microRNAs (1):
rno-miR-3558-5p
